# vitamin A biosynthetic process

Organism: Mus musculus
Source: Gene Ontology annotations
Aspect: biological process
Evidence codes: IDA direct assay

The chemical reactions and pathways resulting in the formation of any of the vitamin A compounds, retinol, retinal (retinaldehyde) and retinoic acid. Animals cannot synthesize vitamin A de novo, but form it through oxidative cleavage of carotenoids.

Genes annotated directly (1):
- Ces1e (carboxylesterase 1E): acts upstream of or within, IDA (occurs in endoplasmic reticulum) PMID:19723663

Identifier: GO:0035238
Synonyms: vitamin A anabolism; vitamin A biosynthesis; vitamin A formation; vitamin A synthesis
Parent terms: is a vitamin A metabolic process; is a diterpenoid biosynthetic process; is a fat-soluble vitamin biosynthetic process
